Organism: Homo sapiens
Source: Harmonizome dataset GeneRIF Biological Term Annotations
Set type: biological term
Association: gene-biological term associations from literature-supported statements describing functions of genes
Measurement: association by literature curation

Genes (363):
ABCA1, ABCC8, ACACA, ACE, ACP5, ADAM17, ADIPOQ, ADIPOR1, ADIPOR2, ADIPQTL3, ADIRF, ADRA2B, ADRB2, ADRB3, AGER, AGRP, AGT, AGTR1, AGTR2, AHSG, AKT1, AKT2, AMH, ANXA6, AOC3,
APLN, APOA1, APOA5, APOB, APOC1, APOC3, APOE, APPL2, AQP7, AQP9, ATRN, AVPR1A, AZGP1, BCHE, BDKRB2, BDNF, BGLAP, BMAL1, BRCA1, C1QTNF1, C3, CALCA, CAPN10, CASP8, CASP9,
CASR, CAV1, CCKAR, CCL2, CCL5, CCN3, CCND1, CCR2, CCR5, CD163, CD36, CD40, CD44, CDK6, CDKN1B, CETP, CFB, CGA, CGRRF1, CHI3L1, CHIT1, CHRNA7, CLOCK, CLU, CNR1,
CNR2, COL18A1, CPB2, CPE, CRP, CRY1, CTNNB1, CTSK, CTSS, CX3CL1, CXCL8, CXCR3, CYBA, CYP19A1, CYP2E1, CYP7A1, DAGLA, DKK1, DLK1, DPP4, DRD2, DRD3, DRD4, EDN1, ENHO,
ENPP1, ENPP2, ERBB2, ESR1, ESR2, FAAH, FABP2, FABP4, FABP6, FADS1, FADS2, FASLG, FASN, FAT1, FFAR4, FGA, FGF19, FGF21, FGF23, FNDC5, FOXA3, FOXO1, FSHR, FST, FTH1,
FTL, FTO, G6PC2, GAD2, GAL, GALR1, GAS6, GCG, GCK, GCKR, GDF15, GGT1, GH1, GHRH, GHRL, GHSR, GIPR, GLP1R, GNB3, GOT1, GPD1, GPS2, GPT, GPX3, H2AX,
H6PD, HAMP, HAVCR1, HBA1, HCAR1, HCAR2, HCAR3, HDAC4, HIF1A, HMGB1, HMOX1, HP, HSD11B1, HSD11B2, HSD17B1, HTR2A, ICAM1, IFI30, IFNA2, IFNB1, IGF1, IGF2, IGF2BP2, IGFBP2, IGFBP3,
IL10, IL10RA, IL17A, IL18, IL1A, IL1RN, IL20, IL6, IL6R, INHA, INHBB, INS, INSIG2, INSL3, INSR, IRF1, IRS1, IRS2, ITGAD, ITGAM, ITLN1, JUN, KCNJ11, KIR3DL1, KISS1,
KLK3, LCN2, LDLR, LEP, LEPQTL1, LEPR, LIPE, LPA, LPIN1, LPL, LTF, MBOAT4, MC3R, MC4R, MFN2, MGLL, MIF, MIR181A1, MIR21, MIR221, MLXIPL, MMP2, MMP8, MMP9, MPO,
MSTN, MTHFR, MTNR1B, MTOR, MTR, MTRR, MTTP, NAMPT, NCOR2, NGF, NLRP3, NNT, NOS1, NOS2, NOS3, NPBWR1, NPC1L1, NPPA, NPPB, NPY, NPY2R, NR0B2, NR3C1, NTN1, NUCB2,
OLR1, OPRM1, ORM1, OSBPL11, OXTR, PBX1, PCSK9, PDE8B, PDP1, PER2, PGR, PID1, PIK3CB, PLAT, PLIN1, PNPLA2, PNPLA3, POMC, PON1, POSTN, POU2F1, PPARA, PPARG, PPARGC1A, PPY,
PRKAA1, PRKAB1, PRKCD, PRL, PTEN, PTH, PTPN1, PTX3, PYY, RARG, RARRES2, RBP4, RELA, REN, RETN, RETSAT, RFC1, RIPK3, RNF216, RXRA, S100A8, SAA1, SAA@, SCARB1, SCD,
SDHA, SELE, SELP, SEMG1, SERPINA12, SERPINA6, SERPINE1, SFRP5, SH2B1, SHBG, SIRT2, SIRT4, SLC2A2, SLC2A9, SLC30A1, SLC39A1, SLC39A3, SLC6A3, SLC6A4, SOCS1, SOCS3, SOD2, SPARC, SPP1, SREBF1,
STEAP4, STS, SULF2, SULT1E1, TBC1D22A, TCF7L2, TGFB1, TGM2, THBS1, THRA, TIMP1, TIMP2, TIMP3, TLR2, TLR4, TLR9, TNF, TNFRSF11B, TNFRSF12A, TNFRSF1A, TNFRSF1B, TNFSF12, TNFSF8, TNNT2, TP63,
TRA2B, TRIB3, TUB, TXNRD1, UCP1, UCP2, UCP3, UGT1A1, UNC5B, VDR, VEGFA, WNT5A, YY1

Set: obese
An eating-related disorder in which excess body fat has accumulated to such an extent that health may be negatively affected. It is commonly defined as a body mass index (weight divided by height squared) of 30 kg/m2 or higher.. A status with BODY WEIGHT that is grossly above the acceptable or desirable weight, usually due to accumulation of excess FATS in the body. The standards may vary with age, sex, genetic or cultural background. In the BODY MASS INDEX, a BMI greater than 30.0 kg/m2 is considered obese, and a BMI greater than 40.0 kg/m2 is considered morbidly obese (MORBID OBESITY). (Experimental Factor Ontology, EFO_0001073)
